C-C chemokine receptor activity
Homo sapiens, Harmonizome dataset GO Molecular Function Annotations 2025

Combining with a C-C chemokine and transmitting the signal from one side of the membrane to the other to initiate a change in cell activity. C-C chemokines do not have an amino acid between the first two cysteines of the characteristic four-cysteine motif. (Gene Ontology, GO_0016493)

Link: http://amigo.geneontology.org/amigo/term/GO:0016493
Set type: molecular function
Association: gene-molecular function associations from curated gene annotations
Measurement: association by literature curation

Genes (22):
- ACKR2 (atypical chemokine receptor 2)
- ACKR3 (atypical chemokine receptor 3)
- ACKR4 (atypical chemokine receptor 4)
- CCR1 (C-C motif chemokine receptor 1)
- CCR2 (C-C motif chemokine receptor 2)
- CCR3 (C-C motif chemokine receptor 3)
- CCR5 (C-C motif chemokine receptor 5)
- CCR6 (C-C motif chemokine receptor 6)
- CCR7 (C-C motif chemokine receptor 7)
- CCR8 (C-C motif chemokine receptor 8)
- CCR9 (C-C motif chemokine receptor 9)
- CCRL2 (C-C motif chemokine receptor like 2)
- CNOT6 (CCR4-NOT transcription complex subunit 6)
- CX3CR1 (C-X3-C motif chemokine receptor 1)
- CXCR1 (C-X-C motif chemokine receptor 1)
- CXCR2 (C-X-C motif chemokine receptor 2)
- CXCR3 (C-X-C motif chemokine receptor 3)
- CXCR4 (C-X-C motif chemokine receptor 4)
- CXCR5 (C-X-C motif chemokine receptor 5)
- CXCR6 (C-X-C motif chemokine receptor 6)
- GPR75 (G protein-coupled receptor 75)
- XCR1 (X-C motif chemokine receptor 1)
